Organism: Mus musculus
Source: Mouse Genome Informatics, Mammalian Phenotype annotations of single-gene genotypes

Genes whose perturbation gives this phenotype (5):
- Gpr4 (G protein-coupled receptor 4): Gpr4<tm1Witt>/Gpr4<tm1Witt> PMID:17145776
- Thbs1 (thrombospondin 1): Thbs1<tm1Hyn>/Thbs1<tm1Hyn> PMID:9657149
- Nkx2-9 (NK2 homeobox 9): Nkx2-9<tm1Jlck>/Nkx2-9<tm1Jlck> PMID:17079460
- Robo1 (roundabout guidance receptor 1): Robo1<tm1Phr>/Robo1<tm1Phr> PMID:11734623
- Errfi1 (ERBB receptor feedback inhibitor 1): Errfi1<tm1.1Jwj>/Errfi1<tm1.1Jwj> PMID:19710174

Phenotype: bronchial epithelial hyperplasia
increase in the number of normal cells in normal arrangement in the bronchial epithelium, typically resulting in increased size
Identifier: MP:0005488
Synonyms: hyperplastic bronchial epithelium
Parent terms: is a abnormal bronchus epithelium morphology
